Organism: Homo sapiens
Source: ChEA3 tissue library, hematopoietic
Content: genes co-expressed with the factor in samples of this tissue

Co-expressed genes (300):
DUX4L47, CNN2P1, DUX4L50, ELOCP28, RPLP1P6, PRSS51, DUX4L37, DUX4L46, SNRNP70, KDM5C, TMEM129, CORO1B, U2AF2, EIF1P4, PSMA8, ZNF768, HNRNPA3P11, CIAPIN1P, PRR12, HNRNPUL1, IGHJ3P, NOP9, ANAPC2, IRGC, CTD-2331H12.8,
PPP6R1, MXD4, RP4-816N1.8, NEURL4, TMEM259, TRAF7, FBXL19, EEF2, PRRC2A, ARHGEF2, MTA1, GLB1, HNRNPL, LENG8, CIC, CNOT3, ZBTB12, SENP3, DDX17, HNRNPUL2, INPPL1, DUX4L27, SRRM2, ACIN1, OSBPL3,
MAZ, KHSRP, ZNF347, CDK14, SKIC2, ZSCAN23, VN1R37P, MTA2, USP19, ILF3, RP11-502F1.2, AC016691.2, GNB1, NUMA1, CICP14, SBF1, RAB9AP4, SCYL2, PSMD3, DCAF15, SALL4P2, AC092570.1, NELFB, GANAB, UBTF,
PTBP1, ATXN2L, BLTP2, MGAT2, BAG6, PPP1R9B, RAB35, AKT1, MAPK8IP3, VN1R25P, SCAF1, PRAG1, PHRF1, RIC1, WDR82, OR7E148P, ATP13A1, RPL6, CSNK1G2, PBX2, AC083862.6, CLSTN1, CTC-281F24.5, APH1A, PRPF19,
LSM14B, HNRNPUL2-BSCL2, CSPG4, ISY1-RAB43, SF3A2, WASH5P, CLPTM1, SPN, ZMIZ2, TELO2, ERF, FAM78A, SP1, RP4-669L17.8, TRIM28, PTAR1, CLCN7, PIWIL4, INO80E, NOP53, UPF1, SCRIB, RASAL3, PIEZO1, C21orf140,
GRK2, MARK2, SREBF2, ULK1, ZDHHC8, TLE5, MGAT4B, LUZP4, RPL4, INTS1, KCNAB2, NUP210, MTCH1, KLF16, CPSF7, PKN1, CTB-158E9.2, TRIM25, CCDC106, EIF4G1, EIF4H, AP3D1, RAI1, TPT1, ABHD17A,
KMT2D, UMODL1, SUN2, CCAR2, SEPTIN9, PPAN-P2RY11, ARHGEF1, BTBD2, CSK, MTATP6P25, SEC61A1, TGOLN2, ZNF598, NACC1, ANKRD52, WDR5, NDOR1, ZNF316, TMEM102, GRAMD4, PCNX3, KIFC2, RANBP3L, HSFX1, GPR31,
HNRNPK, SLC27A2, ACTN4, LMNB2, AP1B1, RALY, TSC22D4, AP1S1, PCYOX1L, WIPF1, SREBF1, SF1, DAZAP1, RPL22, MLLT6, SDF4, LMNB1, ATXN7L3, ATP1A1, TNS3, TECPR2, DNM2, CHPF2, CLASRP, SH3BP5L,
RPS2, RAVER1, PACS1, CHERP, TUT4, RPL23AP42, TBC1D9B, RP11-77K12.5, PLXND1, YWHAG, POLR2A, ZC3H7B, RPL7A, DGKZ, MYH9, ZNF865, TUBGCP3, OR7E46P, PARP10, CHTF8, TNRC18, SRSF1, WDR55, RP11-570J4.1, MRFAP1,
RP11-958N24.1, HNRNPA2B1, JADE2, TAOK2, CTD-2575K13.6, CAPN15, SAFB, FAM53B, RPL26, ENTPD5, RAPGEF1, RPL10A, DYNLL2, ARHGAP45, C11orf42, PFKL, DEXI, RPS24, RPS8, HDGF, FREY1, PACSIN2, DDX39B, TBX10, RPL11,
MBOAT7, SMARCAL1, FBRS, VN1R40P, GRIK5, IGFL1, EIF4A1, P2RY4, RP11-512F24.1, CTB-133G6.1, SMARCB1, RPS4X, LZTS2, CERS2, LEMD2, ZNF646, OR7E12P, ATP2A3, KHNYN, LINGO3, ABHD16B, RCC2, PABPC1, RPS12, SART1,
PBXIP1, CHD3, FAM168B, IZUMO4, USF2, HNRNPA3, CPSF1, PDE7A, SMARCD1, PPP3R1, CRAMP1, ADD1, RIMOC1, HNRNPM, GTF2I, CENPB, NRROS, REXO1, SRCAP, LPCAT1, INPP5D, HDAC10, NCOR2, SNX19P1, CLUH

Transcription factor: ZNF740 (zinc finger protein 740)
